chemical compound accumulation: decreased (3-mercaptohexyl acetate)
Saccharomyces cerevisiae S288C, Saccharomyces Genome Database phenotype annotations

Parent terms: is a chemical compound accumulation: decreased

Genes whose perturbation gives this phenotype (9):
- CAR1 (arginase): null, homozygous diploid PMID:22684328
- DUG2 (glutamine amidotransferase subunit DUG2): null, homozygous diploid PMID:22684328
- GLN3 (nitrogen-responsive transcriptional regulator GLN3): null, homozygous diploid PMID:22684328
- MET16 (phosphoadenylyl-sulfate reductase (thioredoxin)): null, homozygous diploid PMID:22684328
- MKS1 (Mks1p): null, homozygous diploid PMID:22684328
- NPR1 (serine/threonine protein kinase NPR1): null, homozygous diploid PMID:22684328
- SHM2 (glycine hydroxymethyltransferase SHM2): null, homozygous diploid PMID:22684328
- TOR1 (phosphatidylinositol kinase-related protein kinase TOR1): null, homozygous diploid PMID:22684328
- URE2 (glutathione peroxidase): null, homozygous diploid PMID:22684328
